Gene set: CBX8
Species: Homo sapiens
Database: Harmonizome dataset Pathway Commons Protein-Protein Interactions
Description: chromobox homolog 8.  (NCBI Entrez Gene Database, 57332)
Link: http://www.ncbi.nlm.nih.gov/gene/57332
Set type: interacting protein
Association: protein-protein associations from low-throughput or high-throughput protein-protein interaction data
Measurement: association by data aggregation

Genes (135):
ACTL6A, ALYREF, BAZ1B, BAZ2A, BCLAF1, BMI1, CBFA2T2, CBFA2T3, CBX1, CBX2, CBX3, CBX4, CBX5, CBX6, CBX7, CENPA, CHAMP1, CHD4, CSNK2A1, CSNK2B, DFFB, DGKZ, DIMT1, EED, EEF1G,
EP300, ESCO2, FBL, GTPBP4, H2AC4, H2BC1, H2BC3, H3-3A, H3-4, H3C15, H3C2, H4C6, HAP1, HDAC1, HDAC2, HECTD1, HLF, HMGN5, IGF2BP1, IGF2BP2, IGF2BP3, ILF2, ILF3, KAT5, KAT7,
KIF20B, KMT2A, KRI1, KRR1, LDB1, LIG3, LTV1, LYL1, MAPK11, MAPK14, MAPKAPK3, MBD3, MLLT1, MLLT3, MOV10, NBN, NFIL3, NOP2, NPM1, NUCLEOLIN, OGA, PAXIP1, PBRM1, PCGF1, PCGF2,
PCGF3, PCGF5, PCGF6, PDCD11, PHC1, PHC2, PHC3, PPAN, PUM3, RACK1, RING1, RNF2, RSF1, RUNX1, RUNX1T1, RUVBL1, RYBP, SAP30, SCMH1, SETD2, SETDB1, SKIL, SMAD2, SMAD4, SMARCA2,
SMARCA4, SMARCA5, SMARCE1, SPAG9, SSBP2, SSBP3, SSBP4, SSRP1, STAU1, SUMO2, SUPT16H, SUZ12, TAL1, TBP, TCF12, TCF4, TDP1, TRIM24, TRIM28, TRIM33, TSR1, UBA52, UBC, UBR1, UNC119,
USP11, USP7, YAF2, YBX1, YBX3, YEATS4, YTHDC2, ZCCHC3, ZFR, ZNF717
